Organism: Rattus norvegicus
Source: Gene Ontology annotations
Aspect: biological process
Evidence codes: IBA biological aspect of ancestor; IEA electronic annotation; ISO sequence orthology; ISS sequence or structural similarity

Genes annotated directly (4):
- Tnfrsf12a (TNF receptor superfamily member 12A): involved in, ISO
- Srsf6 (serine and arginine rich splicing factor 6): involved in, ISS; IEA; ISO
- Vil1 (villin 1): involved in, ISO
- Cadm4 (cell adhesion molecule 4): involved in, ISS; IBA; ISO

Shown not to apply (1):
- Crk (CRK proto-oncogene, adaptor protein)

Further genes annotated to more specific terms (138):
- Abhd17a (abhydrolase domain containing 17A, depalmitoylase)
- Actg1 (actin, gamma 1)
- Actg1l1 (actin, gamma 1 like 1)
- Adamts18 (ADAM metallopeptidase with thrombospondin type 1 motif, 18)
- Adra2a (adrenoceptor alpha 2A)
- Adtrp (androgen-dependent TFPI-regulating protein)
- Ajap1 (adherens junctions associated protein 1)
- Alox12 (arachidonate 12-lipoxygenase, 12S type)
- Alox5 (arachidonate 5-lipoxygenase)
- Ano6 (anoctamin 6)
- Anxa1 (annexin A1)
- Anxa2 (annexin A2)
- Anxa5 (annexin A5)
- Apoe (apolipoprotein E)
- Apoh (apolipoprotein H)
- Arfgef1 (ARF guanine nucleotide exchange factor 1)
- Arhgef2 (Rho/Rac guanine nucleotide exchange factor 2)
- C1qtnf1 (C1q and TNF related 1)
- Cask (calcium/calmodulin dependent serine protein kinase)
- Cav1 (caveolin 1)
- Ccl2 (C-C motif chemokine ligand 2)
- Ccn4 (cellular communication network factor 4)
- Cd109 (CD109 molecule)
- Cd36 (CD36 molecule)
- Cd36l1 (CD36 molecule like 1)
- Cd9 (CD9 molecule)
- Ceacam1 (CEA cell adhesion molecule 1)
- Clasp1 (cytoplasmic linker associated protein 1)
- Clasp2 (cytoplasmic linker associated protein 2)
- Cldn1 (claudin 1)
- Cldn3 (claudin 3)
- Cldn4 (claudin 4)
- Clec7a (C-type lectin domain containing 7A)
- Cpb2 (carboxypeptidase B2)
- Crk (CRK proto-oncogene, adaptor protein)
- Cxcr4 (C-X-C motif chemokine receptor 4)
- Ddr2 (discoidin domain receptor tyrosine kinase 2)
- Dmtn (dematin actin binding protein)
- Dsc2 (desmocollin 2)
- Duox1 (dual oxidase 1)
- Duox2 (dual oxidase 2)
- Emilin2 (elastin microfibril interfacer 2)
- Enpp4 (ectonucleotide pyrophosphatase/phosphodiesterase 4)
- Ephb2 (Eph receptor B2)
- Eppk1 (epiplakin 1)
- F11 (coagulation factor XI)
- F12 (coagulation factor XII)
- F2 (coagulation factor II, thrombin)
- F2r (coagulation factor II (thrombin) receptor)
- F2rl1 (F2R like trypsin receptor 1)
- F3 (coagulation factor III, tissue factor)
- F7 (coagulation factor VII)
- Fermt1 (FERM domain containing kindlin 1)
- Fermt2 (FERM domain containing kindlin 2)
- Fga (fibrinogen alpha chain)
- Fgb (fibrinogen beta chain)
- Fgf2 (fibroblast growth factor 2)
- Fgg (fibrinogen gamma chain)
- Fignl2 (fidgetin-like 2)
- Foxa2 (forkhead box A2)
- Foxc2 (forkhead box C2)
- Gp1ba (glycoprotein Ib platelet subunit alpha)
- Gp5 (glycoprotein V (platelet))
- Hbegf (heparin-binding EGF-like growth factor)
- Hif1a (hypoxia inducible factor 1 subunit alpha)
- Hmgb1 (high mobility group box 1)
- Hpse (heparanase)
- Hras (HRas proto-oncogene, GTPase)
- Hrg (histidine-rich glycoprotein)
- Hrgl1 (histidine-rich glycoprotein like 1)
- Insl3 (insulin-like 3)
- Itgb1 (integrin subunit beta 1)
- Kank1 (KN motif and ankyrin repeat domains 1)
- Klkb1 (kallikrein B1)
- Kng1 (kininogen 1)
- Kng2 (kininogen 2)
- Kng2l1 (kininogen 2-like 1)
- LOC134486712 (platelet glycoprotein 4-like)
- Mir15b (microRNA 15b)
- Mir200b (microRNA 200b)
- Mir21 (microRNA 21)
- Mir221 (microRNA 221)
- Mir29a (microRNA 29a)
- Mir34a (microRNA 34a)
- Mir451a (microRNA 451a)
- Mmrn1 (multimerin 1)
- Mtor (mechanistic target of rapamycin kinase)
- Mylk (myosin light chain kinase)
- Myoz1 (myozenin 1)
- Nfe2l2 (NFE2 like bZIP transcription factor 2)
- Ocln (occludin)
- Opn5 (opsin 5)
- Pdgfa (platelet derived growth factor subunit A)
- Pdgfb (platelet derived growth factor subunit B)
- Pdgfra (platelet derived growth factor receptor alpha)
- Pf4 (platelet factor 4)
- Phldb2 (pleckstrin homology-like domain, family B, member 2)
- Plau (plasminogen activator, urokinase)
- Plcg1 (phospholipase C, gamma 1)
- Plg (plasminogen)
- Prdx2 (peroxiredoxin 2)
- Prkcd (protein kinase C, delta)
- Prkce (protein kinase C, epsilon)
- Prkg1 (protein kinase cGMP-dependent 1)
- Proc (protein C, inactivator of coagulation factors Va and VIIIa)
- Pten (phosphatase and tensin homolog)
- Ptger4 (prostaglandin E receptor 4)
- Ptk2 (protein tyrosine kinase 2)
- Reg3a (regenerating islet-derived 3 alpha)
- Reg3g (regenerating family member 3 gamma)
- Rreb1 (ras responsive element binding protein 1)
- S100a9 (S100 calcium binding protein A9)
- Serpine1 (serpin family E member 1)
- Serpine2 (serpin family E member 2)
- Serpinf2 (serpin family F member 2)
- Sh2b3 (SH2B adaptor protein 3)
- Slc12a2 (solute carrier family 12 member 2)
- Smad3 (SMAD family member 3)
- Smoc2 (SPARC related modular calcium binding 2)
- Src (SRC proto-oncogene, non-receptor tyrosine kinase)
- St3gal4 (ST3 beta-galactoside alpha-2,3-sialyltransferase 4)
- Tafa5 (TAFA chemokine like family member 5)
- Tbxa2r (thromboxane A2 receptor)
- Tfpi (tissue factor pathway inhibitor)
- Thbd (thrombomodulin)
- Thbs1 (thrombospondin 1)
- Tmem97 (transmembrane protein 97)
- Tmx1 (thioredoxin-related transmembrane protein 1)
- Tnf (tumor necrosis factor)
- Tspan8 (tetraspanin 8)
- Ubash3b (ubiquitin associated and SH3 domain containing, B)
- Vegfb (vascular endothelial growth factor B)
- Vkorc1 (vitamin K epoxide reductase complex, subunit 1)
- Vtn (vitronectin)
- Vwf (von Willebrand factor)
- Wfdc1 (WAP four-disulfide core domain 1)
- Wnt4 (Wnt family member 4)
- Xbp1 (X-box binding protein 1)

GO term: regulation of wound healing
Any process that modulates the rate, frequency, or extent of the series of events that restore integrity to a damaged tissue, following an injury.
Identifier: GO:0061041
Parent terms: is a regulation of response to wounding
Regulates: regulates wound healing
Child terms with annotated genes: regulation of blood coagulation (66); regulation of vascular wound healing (14); negative regulation of wound healing (65); positive regulation of wound healing (74); regulation of wound healing, spreading of epidermal cells (10)
